NFYC
Homo sapiens, Harmonizome dataset JASPAR Predicted Human Transcription Factor Targets 2025

nuclear transcription factor Y, gamma. This gene encodes one subunit of a trimeric complex forming a highly conserved transcription factor that binds with high specificity to CCAAT motifs in the promoters of a variety of genes. The encoded protein, subunit C, forms a tight dimer with the B subunit, a prerequisite for subunit A association. The resulting trimer binds to DNA with high specificity and affinity. Subunits B and C each contain a histone-like motif. Multiple transcript variants encoding different isoforms have been found for this gene. [provided by RefSeq, Dec 2008] (NCBI Entrez Gene Database, 4802)

Link: https://ncbi.nlm.nih.gov/gene/4802
Set type: transcription factor
Association: target gene-transcription factor associations predicted using known transcription factor binding site motifs
Measurement: association by computational motif search

Genes (1856):
MC5R, H3C7, NUDT13, ARID4A, IRGM, TRIM50, FKBP6, TRIM74, H4C15, ARL17B, MPZ, ZNF556, ACSL5, ZFP37, GCNT2, BABAM1, ARMH4, H2AC11, CRLF2, TDRKH, SNX11, JAML, AGXT, HBE1, OR51B5,
GLS2, H2BC4, AP3M2, NAT8, PRAMEF26, RUMY4, CHGA, ENSA, LDB2, SAP18, IQCF1, GOLGA8B, GNG7, RAB4B, ERMP1, POTEB3, FAM156B, HBG2, RPL36, ZNF146, C1D, GUCA1ANB-GUCA1A, RANGRF, ZDHHC11B, LGMN,
RASL12, ZNF705D, GTPBP10, CHRFAM7A, IL16, SMIM23, FDFT1, FIRRM, RNF5, GSK3B, PSD4, TUBA3D, GCLC, POLR1B, EPX, CNOT3, IL1RN, SBDS, NANOS1, AP2A1, MTMR4, MRPS34, PRR23D2, LRRC45, GRM8,
HLA-DQB2, TFCP2, ZKSCAN2, TNNT2, UPK1B, ASPM, VMAC, PMF1-BGLAP, DUSP28, HRNR, LLGL1, ILF2, CNTN5, CR1L, OPN1MW3, ALKBH6, CYP1A2, AARS2, MCF2, SLC25A21, PODXL2, IQCN, ZNF585A, EXOSC8, WBP2NL,
IL9R, NLRP4, ACOT2, KBTBD13, MOCS2, DNAJB5, SPAG7, ACTL8, KMT2E, DERL2, ZIM2, PEG3, GPR119, GOLPH3L, ZNF555, AGPAT1, EPHA10, KLF9, MAPK13, PTH2R, PLK5, REEP6, LGALS3, NDUFB11, MMP12,
TUBB4B, DCBLD2, NDUFAF8, SZT2, MED8, TMEM161A, TARBP2, TRIM45, GPSM3, DIDO1, PTGR2, BUB1B-PAK6, HNRNPCL3, CUTA, NSUN6, ARL5B, NDRG1, PSMD10, ATG4A, TMEM160, AKR1C2, OR5K2, TRIM31, EDNRB, PCYT1A,
ZKSCAN4, WDR24, FLACC1, ISL2, MICAL1, PRAMEF12, IFIT2, OTP, IL17F, FCRL4, SSR4, CHORDC1, PRDX5, SPNS1, CCNB2, TMEM205, RAB3D, SOAT1, PTPN4, PPP2R5D, VEGFD, POLD1, SRSF6, EMD, TMEM256,
LCE6A, NLGN2, GJA8, GPR149, ZNF331, SYK, PGAP4, FBRS, XDH, FYTTD1, ANKZF1, ATG9A, LRRN1, WWTR1, SMIM29, RGS9BP, POLD2, DEFB116, MANF, APBB2, MAN2B1, WDR83, RNF128, ZMPSTE24, SPRR2E,
ARHGAP9, FAM89A, SPX, LCE1E, SLC39A13-AS1, NME9, C1QBP, RFPL1, TP53, TUFM, PPME1, LPA, POP5, PLN, MEIOC, TEX101, MMP1, SLC12A3, NDC1, CNTFR, SOCS4, ZNF300, GYG2, HAX1, CPLX4,
PRR20E, MNDA, SH3TC2, LIMS3, MRPL30, CIMIP1, DAB2, CCDC182, ZNF630, APOL3, ZNF57, VCP, CDH9, PXMP4, HYKK, NLRP7, ZNF546, LY75-CD302, PCNX4, HNRNPH2, RBM4, AGFG2, H2AC1, GOLGB1, RND1,
CACFD1, SP8, TERF1, TRMT10B, MIS12, GPR137C, NUP88, EZH2, PCDH10, FAM110A, CCNG2, MOGAT1, PIK3R3, WDR17, ZNF716, TMEM61, DHCR24, MCM3, BOLA2B, RCAN2, GPAM, NRDC, TOMM40L, PLSCR4, ZNF85,
UGT3A1, SLC22A7, PABPN1, HMGCS1, E2F7, TMEM53, TEPSIN, SRGAP2B, VCF1, EVI5, AKR1B10, KIF24, STIL, TMED7-TICAM2, DCDC2C, GIPC1, DYNLT5, HNRNPCL1, CIART, SARS2, KANTR, HNRNPCL4, PPP1R36, ETFDH, FAM162A,
CAND1, MED30, PPM1B, IDH3G, FMNL3, NKIRAS2, DEFB119, SYT16, AGK, LRCH4, POC1B-GALNT4, ATP5F1E, ZNF234, CDK16, PTPMT1, MEP1B, OR8S1, FPR3, LRRC37A3, LDLR, FAM181A, CLSPN, UGT2B7, MELK, SPAM1,
HLTF, CFH, FAM236A, RBMY1D, HSPA1A, PRAMEF5, PRAMEF33, GLYAT, ZNF254, TMEM33, BTN3A2, TAL2, PPP1R9B, DLC1, SPATA17, ZIM3, CALD1, OR9G4, MAP2K6, NGDN, HAUS2, TCAF1, LRRC57, ADH1A, USP17L7,
EDDM3A, ZNF513, USP17L2, USP17L8, GPR132, SLC39A2, PRAMEF14, ADAMTS19, CENPVL3, RAP2B, TNRC6B, CSF2RA, GCDH, ATP5MC1, METTL13, HMG20A, LANCL2, RPL15, SLC46A3, PEDS1, WDR49, CLDN17, METTL27, SPATA21, LYG2,
SLC7A11, SIX6, MRPS16, ZNF547, SRI, PBXIP1, HSF2, NF2, CGB7, CLASP1, TCEAL6, IL36G, MMP14, SPOUT1, DHRS4, SLC5A5, TNFSF13B, SEC61A1, TDRD3, OR2B3, ISOC2, ZBBX, WFDC11, APEX2, ASDURF,
DDTL, SLC9C2, PDZD2, PLAAT4, CAV2, ANXA6, MAP4K5, CYP2A13, CBLN2, LDHD, KCTD19, LRRC36, CETN3, CRIM1, ZNF215, KDSR-DT, ZC3H11B, RBBP7, ETV1, STPG3, GDF11, TRIML1, USP30, MT1G, TMX2,
MED19, MFSD11, KLHL26, OR6N2, FN3KRP, EMCN, TTC16, CYP51A1, SNRPD2, NCOA6, TMEM258, FEN1, ASPRV1, OR4N4, OR4N4C, TMEM242, RTN4IP1, OR4D1, PCDHGA2, BLOC1S2, BRI3BP, HDGFL2, ZNF681, SLC35H1, APOL6,
ZBTB26, PATE4, CABS1, KCNN4, POLDIP3, PCDHA4, SPATA31G1, SPINK4, FRMD4A, MYOZ3, NRIP3, PRAMEF2, PRPF38B, PCK1, CHD1L, GUCA1C, SUPT20HL2, SEC11C, SLC39A3, ARMC6, USP13, ATPAF2, MED12, FKBP2, PSMB3,
TBC1D3I, MS4A6A, F3, BCAT2, KCTD10, UBE3B, ABHD10, ZNF45, OOSP4B, MMP13, PCDHGA12, CPA4, LRRC10, GOLT1A, MRPL44, KHDC1, STXBP5L, AKR1C1, ALDH3A1, MAPKAPK2, OR8I2, CNEP1R1, EDC3, ZNF382, ZNF529,
PACSIN2, ADGRL2, SLC25A53, GPR61, HOXB2, OR1E2, CLEC2A, EIF2B2, VPS41, LRRC59, HMGXB3, OR8J2, RPL17-C18orf32, MAT1A, CWF19L1, TMPRSS3, BAG3, OR13G1, OR5I1, TOR3A, TMSB15C, CRISP1, PCP2, CT45A10, SH2B1,
RIPPLY2, CCL15, COL6A3, LORICRIN, DYNC1I2, PCDHA7, GIMAP2, PLAC8L1, HS2ST1, SELENOF, OR2T3, CHST11, RBM7, RIT2, LCE7A, AFF3, LPL, SLC38A2, SNORC, PTPRN2, TNFRSF8, MED6, LAS1L, KLF7, RPS29,
LRR1, COL11A2, CYP7A1, VPS4A, FAM149B1, PDZK1, OR51B2, UFL1, TNFSF14, POLA2, SPMIP6, OR2M5, LILRB4, CMC4, CYP3A7-CYP3A51P, ZC3H8, MYOT, MOB3B, KRT36, CLDN25, COQ9, CIAPIN1, ATXN7L3B, LILRA1, CLCF1,
FXN, RNASEL, HBEGF, PNKD, PRAMEF7, NLRP1, AKTIP, MITF, GREM2, PATJ, PRMT2, PRSS23, TBCEL, LINC02854, VN1R4, CCR7, DDC, CWC27, MON1B, KRT12, TBC1D28, KCNA2, SCGB1D2, MOGAT3, TYROBP,
MYLK, OR4K3, ZNF280B, OR9H1, THBS2, DCSTAMP, OR2L13, ADAMTSL1, OR6C70, IL3RA, NEFH, COL15A1, PHC1, SPDYE8, GPATCH2, ATOSA, ZFR2, SLC2A12, ST6GALNAC3, KRTAP10-12, OR7A17, ZNF615, TCEANC2, STOML1, GIMAP7,
SOAT2, NUF2, USP17L3, HCLS1, KRTAP5-3, RAB3C, PVALB, GPR3, DHX36, DBT, DMWD, HAGH, UBALD2, ABCB8, FAHD1, WDR45, CLIC1, POTEE, IL23A, H2AC25, H2BC26, TICRR, HSCB, ZBTB32, ZNF862,
CHEK2, H2BC1, SIAH3, ZPBP, DCTN4, ZNF138, MSH5, PCP4L1, ZNF93, TXNDC16, MCM5, ECT2, NPHP4, SEL1L, CEP95, ASF1B, CNOT1, PM20D1, GABRG1, S100A1, ZNF727, CDCA2, ZNF678, TERB2, LNC-LBCS,
KCTD7, EXT1, FAM163A, RFX7, PRR11, ZNF595, ZNF738, ZNF430, TBC1D10C, UBB, GTF2IRD2B, ZNF92, ZNF431, DAND5, CXCL9, CELA3A, ZNF729, SYBU, WDR19, SUCO, ZNF559, SNRPF, ZNF559-ZNF177, H2BC11, FKBP14,
H2BC5, IFFO1, CAMTA1, HOOK1, CCNG1, DORIP1, ARL6IP5, ADPRHL1, H2BC12, H2AC12, ZNF320, KIFAP3, TP53BP1, WDR25, FABP4, ALDH4A1, VMA22, GCC2, CYP2U1, E2F8, OR7D4, NOTCH2, UBE2F, LIPK, GPR108,
MIIP, TRIP10, TAC4, BBS5, GNGT2, PROSER3, SLC25A27, HSPB6, CYP39A1, OR9A2, STOM, TOP2A, ZFAND4, WDR37, PDCL, UBQLNL, DCAF15, RRN3, ZNF735, RAB44, ARMH1, DMAP1, COASY, RPL36A-HNRNPH2, BRIP1,
FIBIN, VNN2, OXT, NUDT2, NEK10, TESK2, OR12D3, ZNF280A, OTULINL, LYPD4, DMRTC2, STEAP1B, KATNB1, ERRFI1, PDHX, LEMD1, CIC, PRMT5, CSRP1, PDIA3, RWDD2A, OR10AD1, BAK1, CNTN1, STC1,
CREG1, ADNP2, CCDC51, SH2D5, TMA7, FAM156A, OR6T1, DPF3, KRABD5, TPD52L1, ALKBH2, GOLT1B, RECQL, CA13, REXO1, SSX4, RNF133, OR13C3, SSX2B, SAP130, SCP2D1, MRTO4, EMC1, RPH3A, OR51L1,
CROCC, BAZ2B, SYT12, ZNF79, TMEM170A, TMPRSS4, H2AC4, PRAF2, NPHS1, GUCY2C, AGMO, GNE, TKT, ASCL3, MAPK7, MEIG1, PPP2R1A, PRR19, MTRFR, KPNB1, PLCXD2, GLIS1, DUSP19, ZNF584, XKR6,
KIF20B, ADRA1B, PJA2, LIX1L, ADIPOR1, ZGRF1, BLK, PDIA4, CELF6, STX5, CLDN14, TPCN1, SMAD1, MARCKS, DNAI2, A4GNT, DRC10, XRCC3, ZFYVE21, SHC3, SLC25A34, UXT, ADAMTS20, FAM43A, MACIR,
INTS7, DTL, TAS2R4, PIGA, SEC24A, SPDYE4, BTN3A3, TAS2R9, KIFC3, ACAD11, BRD1, CYP4B1, H2AC19, SLC25A35, CHRAC1, PKLR, ETV5, ZNF354A, SIGLEC1, FAM135A, NAALADL2, ISY1-RAB43, SSH1, ZNF257, UBA5,
GPR22, PHOSPHO2, KLHL23, PBDC1, LCTL, CFAP210, PRAMEF15, PRAMEF20, REG3A, SP140, HSD17B4, MRPL39, SUZ12, POLR1H, HADH, LEAP2, GRAMD2B, ZNF723, OTULIN-DT, RPF2, DNASE1L1, RPS28, ACKR2, RHOA, HIGD1A,
FGFR2, UCP2, ST8SIA3, H3-3A, PRAMEF8, OR2G3, CDC7, PNLIPRP3, MOB1A, MAP3K12, BHMT2, DACH2, ACAD9, PEX7, HMCN1, NRN1L, KIF1A, STEAP3, UQCC1, FBXW12, SNCA, ASB9, CFAP157, OR4K13, LNX1,
CASTOR2, CDH17, LRRK2, TXNIP, TAS2R46, TOGARAM2, TP63, CCNY, OSTC, BLCAP, GDI2, ZC2HC1C, KRABD2, FOCAD, ZNF441, YPEL1, PRAMEF13, ZFAND6, PFN2, RBMY1F, RBMY1E, IFNG, TINAGL1, TFPT, CDC6,
ZSCAN5C, TMLHE, EIF2AK1, GJD4, KDM4B, PLD3, RFC5, SAMM50, ANKHD1-EIF4EBP3, ANKHD1, MID2, DUSP12, ALDH1L1, CNOT6, PCSK4, AOAH, ZNF48, SEPTIN7, H2AL3, FBXL22, GRPEL1, MOSPD3, PEDS1-UBE2V1, XPO4, EML2,
CD9, ACSM6, RELB, RNFT1, SAXO6, SYT14, GRAP, RNLS, SLC36A1, DCTPP1, ZNF773, CKS1B, SHC1, LGALS9C, RIOK1, SV2A, TAS2R10, DARS2, GMPPB, ZBTB20, DYDC2, FCGR1A, TTR, RFC3, OR1L6,
BCAP29, SLC16A12, BCLAF1, YBX1, DERL3, ANKS3, MCM10, DNAAF8, AKR1C8, TYRO3, TTLL2, SYCP2, TSPAN6, CHAF1A, PPP2R5A, EXOSC2, HYAL4, ZACN, KRT35, RASAL2, RLIM, ERO1B, HSD17B12, RNF26, ENPP4,
PAK4, JPH3, DCAKD, RYBP, IGSF9, LRRC18, MRPS26, EIF3E, EMC2, ZNF197, KRTAP19-3, TPRG1L, UBTD1, LRRC4B, BDNF, ANKRD33, RNF20, HOXC11, CYP4F11, COL17A1, NTPCR, PLA2G3, SLC25A33, ZNF222, CLN8,
WDTC1, PCDHB16, SLC16A7, BATF2, TAS2R7, SOSTDC1, ZNF519, OR2T10, OR5AR1, PIWIL2, ZFP64, TOMM20, LMAN2, LCE1F, ZBTB37, IDO1, CASP5, SEPSECS, BLOC1S4, CEP70, SERPINB10, PALMD, B4GALT2, TINAG, NOCT,
ZNF117, RMI1, ERV3-1, LTBP4, LRRC70, ITSN1, CUX2, DNM2, STAT4, OLIG1, IGSF21, DGUOK, METAP1, CD300E, GRB7, ZC3H15, GMCL2, ATF7, ZNF594, NSDHL, DUSP21, FADS2, GAGE12B, RUNX2, VN1R2,
LRATD1, MGST3, PSMA7, CCL18, STX7, AMER1, QRSL1, TFE3, SLC10A6, NOSTRIN, NUDT5, CDC123, ZNF728, SALL4, SPATS2L, ALG13, AMIGO2, FAF1, UPF3B, OR5L1, DCAF13, ARHGAP24, MARCHF9, PRRC2B, FAM111B,
POLR3F, CCDC39, PIGS, NUS1, CSF3, QPCTL, SEMA6B, SUMO1, HGD, AOC2, LYST, DNASE2B, ADAR, ARPC5, RGS2, RHAG, ZNF263, EPHA7, CHCHD1, ELOVL5, LAIR1, RTTN, ARL16, SNX32, KCNG1,
CSNK1A1L, MFGE8, CTRB2, MYO1B, RPS6KA2, TLX3, SEPHS2, HAO2, PNPO, TTC14, DDX42, FAM151A, ZNF250, DUSP13B, FOXC2, SREK1, MS4A1, TAS2R42, OR52R1, ENDOG, PRR23C, DCAF17, MYO16, SULF1, CFAP91,
SMIM7, SULT1E1, SIRPG, MYC, APEH, CRTAC1, RAD54L2, OR10G4, ZMAT3, CCDC174, CHAC2, SLC17A6, ST3GAL3, KCNC3, DDX11, OR11H2, RNF103, EIF2S3B, MYO3B, SLC25A5, RHOD, SF3B5, TRIM43, SPINT1, CYP21A2,
BRAF, VPS37B, ASF1A, CFAP45, FDXR, ACSS2, POTEC, TMED10, FMO4, STARD7, KRT222, RBAK-RBAKDN, APOD, PRAMEF1, PARP11, SYVN1, FRAT1, CEP126, CYP2C8, CLPTM1, PSD3, ZNF532, CCL4L2, CCL4, EFEMP1,
ATAD3B, ARFGAP2, RIN2, PCGF2, RNF181, RNASEH2A, OAT, CIAO1, TMEM127, ZNF710, VPS72, EEF1B2, TMC3, NDUFS1, IRGC, KLF8, SRP14, CRLF1, MAGI3, SRP54, GNG3, ANKRD30B, IFNL1, OR5M1, SYNGAP1,
KCNA6, TBK1, GDF5, ASRGL1, FBLL1, FLAD1, TIGD6, RHEBL1, TRAF3IP3, OR5B3, IER3IP1, TMEM25, SPATA31D4, SPATA31D3, SERPINA2, RAD51D, FNDC8, BRINP3, ZNF581, ZNF580, CALHM5, GID4, ADD1, UBFD1, EARS2,
MTHFD2L, STK35, ETFA, HABP4, EEA1, LMLN, DRC9, CHMP4B, ENO3, MRPS24, VAMP1, FER1L5, RNASEH1, CCDC15, ESS2, XRCC2, HNRNPA1, CBX5, ABL2, CEP41, BTNL3, FAM229B, TUBE1, CD46, SPACA6,
TBC1D12, NISCH, GCG, CARD14, FREM1, SUMO4, ACY1, DUT, ABHD14B, PTGER4, AKAP7, USP7, ZNF670, SMIM10L2B, FCRLB, DUOX2, DUOXA2, CCM2L, OR51B6, SLC25A2, MAGEH1, MRPL17, ARID1B, RXRG, BRMS1L,
SH3BP1, GOLGA8R, GOLGA8O, LSM4, UGT2B11, POLR2D, SAMHD1, GALNT15, ZNF676, ZNF208, CREB3L4, CFC1, OR8B12, ARHGDIA, IL27RA, DLGAP3, CALHM1, RWDD4, CLEC12B, YTHDC2, HJURP, GRIPAP1, HTN1, RHBDF2, TNNT3,
RXFP4, SGF29, NTNG2, NAPG, XCL2, CLTA, ZMAT1, EVPLL, ITM2C, COX14, MPP3, DYNLL2, OR1E1, DUSP10, ELMOD2, FBXO46, CNGB3, PTPRZ1, ACTN3, ZDHHC24, SEMG2, SH2D3A, TAS2R43, KRTAP13-2, BEX5,
SCML1, SP4, TCF12, OTUD6A, ELSPBP1, LPXN, CDC27, FASTK, TNKS, MTHFR, S100A5, SCN5A, MSN, TNNI3, TTYH1, AKR1A1, FAM53C, ENDOU, NUDT19, SUSD6, ZC3H7B, GBP7, PCDHGC4, PER3, LINS1,
KMT5A, MAU2, SUGP1, LYPD1, HLA-DQA1, PDCD4, ANO3, PHF5A, MAPK6, SC5D, DMD, UBE2D2, RAB9B, FAM167A, PCDHGB3, TMPRSS15, ERO1A, WASL-DT, EYS, IMPG2, ZFHX3, GALNT18, ASB7, SCLY, PPP2R5E,
RANBP2, BRDT, CCDC34, DDHD2, AQP6, POLK, UBE2U, ATP13A3, SLC12A5, RPS8, SLC35F5, IGSF5, SLC16A6, CSTF3, ZW10, AGER, RGS4, ZNF391, ATG10, CLDN8, RPL27, ARPC3, PPP1R26, BMP10, DAAM2,
GAD2, VPS37C, VTA1, HSBP1, ACOD1, MAOB, KIAA1210, SCGB1D1, NDUFAF3, SLC40A1, TMX3, DNAH1, PRDM13, CCDC102B, BHLHE22, BCL9, AURKA, ADGRF5, CSTF1, DCHS1, MAP2K2, ARHGEF39, PCDH15, OLFM1, WIPF2,
AZIN1, SGPP2, COQ10B, PCCB, PBK, SSX5, CLEC1A, FOLR2, DNAJC3, LYSMD1, HAPLN1, RAB30, KCNK16, OR7C1, HID1, SAXO3, BTNL9, SLC4A4, ENTPD2, FPR2, GLIPR1L1, ACSS3, CALN1, CEP295NL, CALCR,
SYCE1L, GNL1, CRTC2, SPRR3, ACSF2, U2AF1, ADGRB1, PDE4C, RPE65, RRBP1, ZG16B, PTRH1, KAZN, HSFY2, AP2S1, CLTC, ZCCHC18, SPTLC3, KCTD6, KIAA1586, COLEC11, OSBP2, ANKRD7, KCNAB2, RPS4Y1,
ZNF212, SPACA5, SQOR, SLC24A4, ZBTB6, LECT2, C2CD3, FOXN4, KIFC1, PTGDS, ZNF451, LY6S-AS1, DCX, EIF5AL1, PCDHB12, CT45A8, HAUS5, KDELR2, CLDN9, KRABD1, SLIT3, CKB, GJD3, LPAR1, ANKRD36C,
CNTNAP4, ANKRD36B, SSU72L6, AMN, ZNF7, SNX18, ZNF562, SLC1A1, CYRIA, GLO1, MRPL24, ZNF540, VAC14, MUC5AC, SPACA9, HSPA1L, SEMG1, LEO1, CNBD1, CLCA4, ZHX3, AMER2, RCC2, CABCOCO1, LRRCC1,
PRKAR2A, PFKFB2, ZNF684, TEDDM1, OTOF, ZFP14, VSIG8, GABRA1, MAGEA3, POMGNT2, LYPD5, FOXJ2, BIN2, MLKL, ZNF283, ASIC3, NBPF1, TECTB, GPX7, THRA, PCDHGA1, CMC1, PRSS58, PPY, APBB1IP,
MMP2, HNRNPUL1, LGR6, MAGEB10, ENPP5, HELLS, AIRIM, NLRP3, FAM89B, ALMS1, S100A9, NXF3, SLC6A20, RIMBP2, DMKN, MT1F, TM4SF1, EGFLAM, CYP3A4, ARID5B, ZNF266, TAF1L, FCHSD2, ASS1, ATP6V0A4,
NOC3L, CYBC1, TBX2, PGAP1, SNCG, CACNG6, HEPHL1, DHX58, SRP9, LNPK, KRT14, MYL2, LILRA5, RDH8, KRTAP20-2, NUAK2, ZNF829, ZNF568, GZMA, ZNF527, ATP10A, SMAD3, SGK3, PEX13, LY6E,
CLRN3, LYVE1, SLC44A2, RNF215, SRSF11, DLL3, LRRC40, TFAP2E, VCX2, VCX3A, CARD18, VGLL3, ARGFX, OARD1, TMEM214, SLC25A46, DSG2, OR8G1, AKNA, CD48, OR2L8, ZNF169, RASD2, WFDC8, SMAD9,
GLYATL1, IREB2, CSPG5, NLRP9, FTCD, GPX3, LIMS2, TSACC, PPP1R1B, SERTAD3, IQCF5, ETDC, CKMT1A, CKMT1B, NIPAL1, COL21A1, IMPG1, AGGF1, GLRX5, PARL, POLR1A, PTCD3, BANP, ALPG, FUT7,
ZNF461, LGI1, F9, LYRM1, CFC1B, PAGE1, OR5D16, CIB4, GPHB5, YIPF3, IFIT3, PRPH2, GSTO2, GUF1, KRT13, HSPB7, PIGU, THUMPD2, MRAP, DNAJC16, MITD1, CASP9, PPIAL4E, CD151, CDKN1B,
TTC5, OR52J3, SLC8A3, RGS7BP, OR8G3, TMEM252, KDM2B, GRK6, SCGB1A1, OR5D13, CD226, PCDHGA3, RPL35A, LILRA2, PLAC8, TMEM59, OR12D1, AREG, NUTM2D, NUTM2B, NUTM2A, FAM133A, NOL12, CYP2F1, CENPH,
VAMP8, RNF43, GGCX, GSTA1, PDCD1LG2, HIPK1, OR5L2, MPG, DLEC1, SYCP3, KYAT1, ERCC1, ADH1C, NOL6, ALS2, CXXC1, OR6S1, POLG2, ANGPTL5, DPPA3, KRTAP9-6, EIF3F, CLEC3A, SPRR2F, GDF15,
CEP97, HS3ST3B1, COL5A3, KAT7, EPG5, GP5, FBXO9, CASP8AP2, KRT17, FEM1B, PML, OR51B4, DOK4, PKD2L1, FAT3, CYP4Z1, CYB5B, ARMCX5, ADRB3, DIO2, SLC2A11, ADHFE1, CRX, KCNJ5, RAB3GAP1,
PCDH1, RER1, SLC38A3, ACVR2B, ANKRD36, ZNF155, RAB3A, OR10X1, OPN5, TESPA1, KIF14, PRKCH, C1QTNF3, BRIX1, OR5AP2, OR14I1, CRYM, CPA6, ALDH2, ATP2A2, OR6C65, KPLCE, MYF6, NRSN1, VSIG4,
ZNF229, GAD1, FCER2, SETMAR, OR4C13, LSM6, FPGS, NPIPB7, BIVM-ERCC5, ZNF428, BIVM, POGLUT2, MRGPRX1, SERPINE3, MTCL3, SFTA2, CHRM5, ULK4, ZNF701, SMPDL3A, CD200R1, LILRA6, LILRA4, DYNAP, CFAP73,
MUC16, MS4A8, CRELD2, RASSF9, HDX, NOTO
